Set: GOMF_SPHINGOMYELIN_PHOSPHODIESTERASE_ACTIVITY
Species: Homo sapiens
Database: MSigDB 2026.2.Hs, GO molecular function
Description: sphingomyelin phosphodiesterase activity
Exact source: GO:0004767

Members (6):
ENPP7, SMPD1, SMPD2, SMPD3, SMPD4, SMPDL3B
